GO term: regulation of mismatch repair
Species: Macaca mulatta
Database: Gene Ontology annotations
Description: Any process that modulates the frequency, rate or extent of mismatch repair.
Identifier: GO:0032423
Parent terms: is a regulation of DNA repair
Regulates: regulates mismatch repair
Child terms with annotated genes: positive regulation of mismatch repair (2)
Aspect: biological process
Evidence codes: IEA electronic annotation

Genes annotated directly (1):
- AXIN2 (axin 2): involved in, IEA

Further genes annotated to more specific terms (2):
- PRKCG (protein kinase C gamma)
- HDAC10 (histone deacetylase 10)
